Organism: Homo sapiens
Source: ChEA3 tissue library, lymphatic
Content: genes co-expressed with the factor in samples of this tissue

Co-expressed genes (300):
CLXN, RPL18, KCTD2, GIMAP1, ABHD17A, MCRIP1, RETREG2, PBXIP1, PANK4, PPP2R5A, CD7, CMTM3, PIP4K2B, ALKBH5, SIGIRR, LMBR1L, ACTR1B, EGLN2, GTPBP6, DVL2, FAM89B, LRRC47, SSBP4, MAF1, PKN1,
CHST7, JOSD1, DGKZ, BRMS1, RASA3, RIC8A, WDR86, STK11, EIF3D, EEF1G, SMARCD2, TRAV22, RPS2P5, FHIP1B, POLG, TNIP2, RPL19, EIF3G, BTBD2, CCDC71, PPM1M, SOAT2, FLYWCH2, DHX58, NFKBIL1,
GIMAP5, RPL10A, TRADD, SCRN2, TATDN2, NECAP2, APH1A, SNRPN, PRKCZ, NR1H2, TRIM35, DUSP7, BTBD6, APBB1, THAP4, ZNF837, TIGD5, TRAV27, STMN3, MOGS, TRBV25-1, TRBV14, RABGGTA, LPIN2, OAZ1,
TRAV3, CAPN10, LDLRAP1, HSD17B8, ORAI1, COQ8B, S1PR4, UBASH3A, RASSF1, GPR26, ARF5, TSEN54, KHNYN, SARAF, CORO7, STAT5A, ABTB1, MXD4, GIMAP1-GIMAP5, TRAV35, HCG4, PIN1, TRBV2, SPOCK2, DEF6,
GPSM3, RPS12, PRR7, RUNX3, MTCH1, CD6, CSNK1G2, TRAV13-1, TRAV24, ANKRD13D, TMEM250, LIME1, TSSC4, DGCR6L, PIK3R1, PAXX, TRBV5-1, GSDMD, OXLD1, PPP2R5C, FLII, KRT17P8, TRAV29DV5, TSC22D4, RASSF7,
ZAP70, MVB12B, FYN, FBXL15, METTL26, REX1BD, UBA52, HECA, TRIM11, CNOT6L, TRBV6-3, IGHMBP2, RPS5, ITK, TRIM62, XKR8, GIMAP7, TRAV17, ARRDC1, NISCH, PSTPIP1, TRIM65, TRBV5-4, POFUT2, GFI1,
PIK3IP1, NAGPA, CDKN2D, TRBV19, SPSB3, NUDT16L1, GZMM, XXCOS-LUCA11.5, PGAP6, USP20, TAF6L, YDJC, SURF2, UBAC1, USP19, MIGA2, CD5, YPEL5, SLC35H1, TRAV39, SLAIN1, CTDP1, THAP7, CTDSP1, DPP7,
EFHD2, RSAD1, TRAV25, RNF31, TMUB1, FRMD8, DGCR2, CTBP1, ZNF524, TRAV38-1, KLHDC3, SLC66A3, TRAV18, TRABD, SF3B5, ICAM3, ZBTB22, TSPO, ZFTRAF1, SIGLEC18P, TRAV8-4, NLRP1, NOSIP, TNFRSF14, RETN,
KCTD17, MED16, RGL4, IL7R, RNH1, DOK2, NTNG2, TRBV6-1, TRBV24-1, MVD, LRFN2, JMJD7-PLA2G4B, ICAM2, ABHD16B, TRAV12-1, TRIM27, TRAV14DV4, PTGES2, TRAV38-2DV8, PCID2, MATK, SLC75A1, RNF144A, MZT2B, FBXW5,
MED15, R3HDM4, RBL2, PRKCH, CTA-963H5.5, ZNF775, SOD1P3, RP11-262H14.5, PLCB2, EIF3F, ARFGAP2, TUBGCP2, MOB2, CDKN1B, PEF1, BABAM1, TRAV10, CENPT, RIPK1, RPS29, C16orf86, BIRC2, SSR2, LRRC14, WDR82,
DELE1, CD3D, ARF6, ARHGAP45, FCHSD1, MRPL38, OSBPL5, EEF1A1, CDK9, ISCA1, BIN1, AC012358.4, GTF3C5, CCND3, PACS1, ARL4C, NTN5, STX10, TBKBP1, BRD1, LOC440461, PITPNC1, PCED1A, TBX21, RP11-475C16.1,
LPAR2, GIMAP4, CCM2, FYB1, TRBV5-6, HCG4P5, AIP, PIEZO1, EXOC3, HSPE1P18, SFI1, ZFP36L2, TRBV6-6, B3GALT6, DRG2, RP11-408P14.1, RPL29, CARD19, TPT1, HLA-E, HARS2, KB-1572G7.5, PDLIM2, CHTF8, TRAV6

Transcription factor: THAP11 (THAP domain containing 11)
